SMC family protein binding
Homo sapiens, Gene Ontology annotations

Binding to a protein from the structural maintenance of chromosomes (SMC) family, a group of chromosomal ATPases with a role in mitotic chromosome organization.

Identifier: GO:0043221
Synonyms: structural maintenance of chromosomes family protein binding
Parent terms: is a protein binding
Aspect: molecular function
Evidence codes: TAS traceable author statement

Genes annotated directly (1):
- TENT4A (terminal nucleotidyltransferase 4A): enables, TAS PMID:10066793
